Relations of Homo sapiens SINHCAF in curated interaction databases, through Pathway Commons

SINHCAF interacts with ACADVL (IntAct/BioGRID) [PMID 28514442, 33961781]; ACOX1 (IntAct/BioGRID) [PMID 28514442]; ACTB (BioGRID) [PMID 22865885]; APOD (IntAct/BioGRID) [PMID 28514442]; ARF1 (BioGRID) [PMID 22865885]; ARID4A (IntAct/BioGRID) [PMID 22865885, 28514442, 33961781]; ARID4B (IntAct/BioGRID) [PMID 22865885, 28514442, 33961781]; ATP1A1 (BioGRID) [PMID 22865885]; ATP2A2 (BioGRID) [PMID 22865885]; ATP5F1A (BioGRID) [PMID 22865885]; BAHCC1 (IntAct/BioGRID) [PMID 22865885, 28514442, 33961781]; BRMS1 (IntAct/BioGRID) [PMID 22865885, 28514442, 33961781]; BRMS1L (IntAct/BioGRID) [PMID 22865885, 28514442, 33961781]; CAD (BioGRID) [PMID 22865885]; CALML3 (IntAct/BioGRID) [PMID 28514442, 33961781]; CALML5 (IntAct/BioGRID) [PMID 28514442, 33961781]; CDC45 (BioGRID) [PMID 22865885]; CEP76 (BioGRID) [PMID 21516116]; CIAO1 (BioGRID) [PMID 22865885]; CIAO2B (BioGRID) [PMID 22865885]; CIC (BioGRID) [PMID 29844126]; COPB1 (BioGRID) [PMID 22865885]; CSNK2B (BioGRID) [PMID 35271311]; CST6 (IntAct/BioGRID) [PMID 28514442, 33961781]; DDX21 (BioGRID) [PMID 22865885].
SINHCAF interacts with DHRS4 (IntAct/BioGRID) [PMID 28514442, 33961781]; DHX9 (BioGRID) [PMID 22865885]; DYNC1H1 (BioGRID) [PMID 22865885]; ELAVL1 (BioGRID) [PMID 19322201]; ELF2 (IntAct/BioGRID) [PMID 35140242]; ELF4 (IntAct/BioGRID) [PMID 35140242]; EMD (BioGRID) [PMID 22865885]; EN1 (IntAct/BioGRID) [PMID 35140242]; ERLIN2 (BioGRID) [PMID 22865885]; FBXW7 (BioGRID) [PMID 25720964]; FHL2 (BioGRID) [PMID 33961781]; FOXK1 (IntAct/BioGRID) [PMID 28514442, 33961781]; FOXK2 (IntAct/BioGRID) [PMID 28514442, 33961781]; GATA2 (IntAct/BioGRID) [PMID 35140242]; GATAD1 (BioGRID) [PMID 26841866]; GCN1 (BioGRID) [PMID 22865885]; GM2A (IntAct/BioGRID) [PMID 28514442, 33961781]; GOLGA2 (IntAct/BioGRID) [PMID 29568061]; GTPBP3 (IntAct/BioGRID/HPRD) [PMID 16189514]; H2AC12 (BioGRID) [PMID 22865885]; H2BC13 (BioGRID) [PMID 22865885]; H2BC21 (BioGRID) [PMID 22865885, 35271311]; H4C1 (BioGRID) [PMID 22865885, 30804502]; H4C11 (BioGRID) [PMID 22865885, 30804502]; H4C12 (BioGRID) [PMID 22865885, 30804502].
SINHCAF interacts with H4C13 (BioGRID) [PMID 22865885, 30804502]; H4C14 (BioGRID) [PMID 22865885, 30804502]; H4C15 (BioGRID) [PMID 22865885, 30804502]; H4C16 (BioGRID) [PMID 22865885, 30804502]; H4C2 (BioGRID) [PMID 22865885, 30804502]; H4C3 (BioGRID) [PMID 22865885, 30804502]; H4C4 (BioGRID) [PMID 22865885, 30804502]; H4C5 (BioGRID) [PMID 22865885, 30804502]; H4C6 (BioGRID) [PMID 22865885, 30804502]; H4C8 (BioGRID) [PMID 22865885, 30804502]; H4C9 (BioGRID) [PMID 22865885, 30804502]; HBP1 (BioGRID) [PMID 29911972]; HDAC1 (IntAct/BioGRID) [PMID 22865885, 23752268, 26496610, 28514442, 33961781, 35271311]; HDAC2 (IntAct/BioGRID) [PMID 22865885, 28514442, 33961781, 35271311]; HECW2 (BioGRID) [PMID 24163370]; HNF1B (IntAct/BioGRID) [PMID 35140242]; HNF4A (IntAct/BioGRID) [PMID 35140242]; HUWE1 (BioGRID) [PMID 22865885]; IGF2BP1 (BioGRID) [PMID 22865885]; IGKC (IntAct) [PMID 28514442]; ING1 (IntAct/BioGRID) [PMID 22865885, 28514442, 33961781]; ING2 (IntAct/BioGRID) [PMID 22865885, 28514442, 33961781]; IRS4 (BioGRID) [PMID 22865885]; IVL (IntAct/BioGRID) [PMID 28514442, 33961781]; KLF10 (IntAct/BioGRID) [PMID 35140242].
SINHCAF interacts with KLF16 (IntAct/BioGRID) [PMID 35140242]; KLF3 (IntAct/BioGRID) [PMID 35140242]; KLF9 (IntAct/BioGRID) [PMID 35140242]; LCN2 (IntAct/BioGRID) [PMID 28514442, 33961781]; LHX2 (IntAct/BioGRID) [PMID 35140242]; MAX (BIND) [PMID 12808131]; MCM7 (BioGRID) [PMID 22865885]; MDC1 (BioGRID) [PMID 22865885]; MKI67 (BioGRID) [PMID 22865885]; MMS19 (BioGRID) [PMID 22865885]; MYC (BioGRID) [PMID 36424410]; MYCN (BioGRID) [PMID 35013218]; MYOD1 (IntAct/BioGRID) [PMID 35140242]; NANOG (BioGRID) [PMID 26687479]; NCL (BioGRID) [PMID 22865885]; NDRG1 (IntAct/BioGRID) [PMID 28514442, 33961781]; NFIX (IntAct/BioGRID) [PMID 35140242]; NMI (IntAct/BioGRID) [PMID 21516116]; NR3C1 (BioGRID) [PMID 31182584]; PABPC1 (BioGRID) [PMID 22865885]; PAX6 (IntAct/BioGRID) [PMID 35140242]; PAX7 (IntAct/BioGRID) [PMID 35140242]; PFKL (BioGRID) [PMID 22865885]; PFKP (BioGRID) [PMID 22865885]; PLEKHA4 (BioGRID) [PMID 31091453].
SINHCAF interacts with POU5F1 (BioGRID) [PMID 26687479]; PRKDC (BioGRID) [PMID 22865885]; PSMD10 (BioGRID) [PMID 28514442]; RAB25 (IntAct/BioGRID) [PMID 28514442, 33961781]; RBBP4 (IntAct/BioGRID) [PMID 22865885, 27705803, 28514442, 33961781]; RBBP7 (IntAct/BioGRID) [PMID 22865885, 26186194, 27705803, 28514442, 33961781]; RNF2 (BioGRID) [PMID 24457600]; RPS6KB2 (BioGRID) [PMID 25324306]; S100A2 (IntAct/BioGRID) [PMID 28514442]; S100A7 (IntAct/BioGRID) [PMID 28514442, 33961781]; S100A9 (IntAct/BioGRID) [PMID 28514442, 33961781]; SAP130 (IntAct/BioGRID) [PMID 22865885, 28514442, 33961781]; SAP30 (IntAct/BioGRID) [PMID 22865885, 26496610, 28514442, 33961781]; SAP30L (IntAct/BioGRID) [PMID 22865885, 28514442, 33961781]; SELENBP1 (IntAct/BioGRID) [PMID 28514442]; SERPINA3 (IntAct/BioGRID) [PMID 28514442, 33961781]; SERPINB3 (BioGRID) [PMID 33961781]; SERPINB4 (IntAct/BioGRID) [PMID 28514442, 33961781]; SIN3A (IntAct/BioGRID) [PMID 22865885, 28514442, 33961781]; SIN3B (IntAct/BioGRID) [PMID 22865885, 28514442, 33961781]; SLC25A4 (BioGRID) [PMID 22865885]; SLC25A5 (BioGRID) [PMID 22865885]; SLC25A6 (BioGRID) [PMID 22865885]; SP7 (IntAct/BioGRID) [PMID 35140242]; SQOR (IntAct/BioGRID) [PMID 28514442, 33961781].
SINHCAF interacts with SUDS3 (IntAct/BioGRID) [PMID 22865885, 28514442, 33961781]; TAF1 (BIND) [PMID 12808131]; TBXT (IntAct/BioGRID) [PMID 35140242]; TGIF2LX (BioGRID) [PMID 33961781]; TIMM50 (BioGRID) [PMID 22865885]; TLX1 (IntAct/BioGRID) [PMID 35140242]; TLX3 (IntAct/BioGRID) [PMID 35140242]; TNRC18 (IntAct/BioGRID) [PMID 22865885, 28514442, 33961781]; TOP2A (BioGRID) [PMID 22865885]; TPM2 (IntAct/BioGRID) [PMID 28514442]; TUFM (BioGRID) [PMID 22865885]; TYMP (IntAct/BioGRID) [PMID 28514442, 33961781]; USP11 (BioGRID) [PMID 22865885]; VIM (BioGRID) [PMID 22865885]; VSX1 (IntAct/BioGRID) [PMID 35140242]; XPOT (BioGRID) [PMID 22865885]; XRCC4 (IntAct/BioGRID) [PMID 28514442, 33961781]; YWHAE (BioGRID) [PMID 22865885]; YWHAZ (BioGRID) [PMID 22865885]; YY1 (IntAct/BioGRID) [PMID 35140242]; ZFP41 (IntAct/BioGRID) [PMID 32296183]; ZMYM6 (IntAct/BioGRID) [PMID 28514442, 33961781]; ZRANB1 (BioGRID) [PMID 35944360].
SINHCAF is in a complex with ARID4A (IntAct) [PMID 11238380, 14559996, 14681455, 20142042, 24189169, 33800128]; ARID4B (IntAct) [PMID 11238380, 14559996, 14681455, 20142042, 24189169, 33800128]; BRMS1 (IntAct) [PMID 11238380, 14559996, 14681455, 20142042, 24189169, 33800128]; BRMS1L (IntAct) [PMID 11238380, 14559996, 14681455, 20142042, 24189169, 33800128]; HDAC1 (IntAct) [PMID 11238380, 14559996, 14681455, 20142042, 24189169, 33800128]; HDAC2 (IntAct) [PMID 11238380, 14559996, 14681455, 20142042, 24189169, 33800128]; ING1 (IntAct) [PMID 11238380, 14559996, 14681455, 20142042, 24189169, 33800128]; ING2 (IntAct) [PMID 11238380, 14559996, 14681455, 20142042, 24189169, 33800128]; OGT (IntAct) [PMID 11238380, 14559996, 14681455, 20142042, 24189169, 33800128]; RBBP4 (IntAct) [PMID 11238380, 14559996, 14681455, 20142042, 24189169, 33800128]; RBBP7 (IntAct) [PMID 11238380, 14559996, 14681455, 20142042, 24189169, 33800128]; SAP130 (IntAct) [PMID 11238380, 14559996, 14681455, 20142042, 24189169, 33800128]; SAP30 (IntAct) [PMID 11238380, 14559996, 14681455, 20142042, 24189169, 33800128]; SAP30L (IntAct) [PMID 11238380, 14559996, 14681455, 20142042, 24189169, 33800128]; SIN3A (IntAct) [PMID 11238380, 14559996, 14681455, 20142042, 24189169, 33800128]; SUDS3 (IntAct) [PMID 11238380, 14559996, 14681455, 20142042, 24189169, 33800128]; TET1 (IntAct) [PMID 11238380, 14559996, 14681455, 20142042, 24189169, 33800128].